Organism: Mus musculus
Source: miEAA, GO Annotations indirect mature

microRNAs (23):
mmu-miR-1187, mmu-miR-1198-5p, mmu-miR-126a-3p, mmu-miR-126a-5p, mmu-miR-128-3p, mmu-miR-181a-5p, mmu-miR-181d-5p, mmu-miR-18a-5p, mmu-miR-199a-3p, mmu-miR-27a-3p, mmu-miR-27b-3p, mmu-miR-30c-5p, mmu-miR-450b-5p, mmu-miR-452-5p, mmu-miR-466a-5p, mmu-miR-466d-5p, mmu-miR-466e-5p, mmu-miR-466i-5p, mmu-miR-466k, mmu-miR-466l-5p, mmu-miR-466p-5p, mmu-miR-511-3p, mmu-miR-9-5p

microRNA set: positive regulation of progesterone secretion (GO:2000872)
